ABC-type taurine transporter transporter activity
Bos taurus, Gene Ontology annotations

Enables the transfer of taurine from one side of a membrane to the other according to the reaction: ATP + H2O + taurine(out) = ADP + phosphate + taurine(in).

Identifier: GO:0015411
Synonyms: taurine ABC transporter
Parent terms: is a taurine transmembrane transporter activity; is a ABC-type alkanesulfonate transporter transporter activity
Aspect: molecular function
Evidence codes: IEA electronic annotation

Genes annotated directly (1):
- SLC36A1 (solute carrier family 36 member 1): enables, IEA
